Gene set: somatic stem cell maintenance
Species: Homo sapiens
Database: Harmonizome dataset GO Biological Process Annotations 2015
Description: Any process by which an organism retains a population of somatic stem cells, undifferentiated cells in the embryo or adult which can undergo unlimited division and give rise to cell types of the body other than those of the germ-line. (Gene Ontology, GO_0035019)
Link: http://amigo.geneontology.org/amigo/term/GO:0035019
Set type: biological process

Genes (70):
- APC (APC regulator of Wnt signaling pathway)
- ASCL2 (achaete-scute family bHLH transcription factor 2)
- BCL9 (BCL9 transcription coactivator)
- BCL9L (BCL9 like)
- BRAF (B-Raf proto-oncogene, serine/threonine kinase)
- CDX2 (caudal type homeobox 2)
- CRIPTO (cripto, EGF-CFC family member)
- CUL4A (cullin 4A)
- EPAS1 (endothelial PAS domain protein 1)
- EPHA1 (EPH receptor A1)
- FGF10 (fibroblast growth factor 10)
- FGF2 (fibroblast growth factor 2)
- FGFR3 (fibroblast growth factor receptor 3)
- FOXD3 (forkhead box D3)
- GATA2 (GATA binding protein 2)
- HES1 (hes family bHLH transcription factor 1)
- KAT6A (lysine acetyltransferase 6A)
- KIT (KIT proto-oncogene, receptor tyrosine kinase)
- KLF10 (KLF transcription factor 10)
- KLF4 (KLF transcription factor 4)
- LDB1 (LIM domain binding 1)
- LDB2 (LIM domain binding 2)
- LIG4 (DNA ligase 4)
- LIN28A (lin-28 RNA binding posttranscriptional regulator A)
- LRP5 (LDL receptor related protein 5)
- NANOG (Nanog homeobox)
- NOG (noggin)
- NR2E1 (nuclear receptor subfamily 2 group E member 1)
- PBX1 (PBX homeobox 1)
- PLA2G2A (phospholipase A2 group IIA)
- POLR2A (RNA polymerase II subunit A)
- POLR2B (RNA polymerase II subunit B)
- POLR2C (RNA polymerase II subunit C)
- POLR2D (RNA polymerase II subunit D)
- POLR2E (RNA polymerase II, I and III subunit E)
- POLR2F (RNA polymerase II, I and III subunit F)
- POLR2G (RNA polymerase II subunit G)
- POLR2H (RNA polymerase II, I and III subunit H)
- POLR2I (RNA polymerase II subunit I)
- POLR2J (RNA polymerase II subunit J)
- POLR2K (RNA polymerase II, I and III subunit K)
- POLR2L (RNA polymerase II, I and III subunit L)
- POU5F1 (POU class 5 homeobox 1)
- PRDM14 (PR/SET domain 14)
- PRDM16 (PR/SET domain 16)
- RAF1 (Raf-1 proto-oncogene, serine/threonine kinase)
- RBPJ (recombination signal binding protein for immunoglobulin kappa J region)
- SALL4 (spalt like transcription factor 4)
- SFRP1 (secreted frizzled related protein 1)
- SIX2 (SIX homeobox 2)
- SKI (SKI proto-oncogene)
- SMAD2 (SMAD family member 2)
- SMAD4 (SMAD family member 4)
- SOX2 (SRY-box transcription factor 2)
- SOX4 (SRY-box transcription factor 4)
- SOX9 (SRY-box transcription factor 9)
- SPI1 (Spi-1 proto-oncogene)
- STAT3 (signal transducer and activator of transcription 3)
- TCF7L1 (transcription factor 7 like 1)
- TCF7L2 (transcription factor 7 like 2)
- TFAP2C (transcription factor AP-2 gamma)
- VANGL2 (VANGL planar cell polarity protein 2)
- VPS72 (vacuolar protein sorting 72 homolog)
- WNT7A (Wnt family member 7A)
- WNT9B (Wnt family member 9B)
- YAP1 (Yes1 associated transcriptional regulator)
- ZFP36L2 (ZFP36 like 2 zinc finger CCCH-type)
- ZHX2 (zinc fingers and homeoboxes 2)
- ZIC3 (Zic family zinc finger 3)
- ZSCAN10 (zinc finger and SCAN domain containing 10)
